KATNBL1 (Homo sapiens): relations recorded in curated interaction databases

KATNBL1 interacts with ATXN2L (BioGRID) [PMID 33961781]; CA12 (IntAct/HPRD) [PMID 16169070]; CDC37 (IntAct/BioGRID) [PMID 32296183]; CDKL1 (IntAct) [PMID 26929214]; CLIC3 (IntAct/BioGRID) [PMID 32296183]; CPNE2 (IntAct/BioGRID) [PMID 32296183]; DDX39A (BioGRID) [PMID 32393512]; EGFR (BioGRID) [PMID 28065597]; ELAVL1 (BioGRID) [PMID 19322201]; FRS3 (IntAct/BioGRID) [PMID 32296183]; GEM (IntAct/BioGRID) [PMID 32296183]; GPANK1 (IntAct/BioGRID) [PMID 32296183]; GUCD1 (IntAct/BioGRID) [PMID 32296183]; GYS1 (IntAct/BioGRID) [PMID 32296183]; HAP1 (IntAct/BioGRID/HPRD) [PMID 16169070]; HNF4A (BIND) [PMID 14988562]; KAT7 (IntAct/BioGRID/HPRD) [PMID 16169070]; KATNA1 (IntAct/BioGRID) [PMID 26186194, 26496610, 26929214, 28514442, 33961781]; KATNAL1 (IntAct/BioGRID) [PMID 25416956, 26929214, 31515488, 32296183, 33961781]; KATNB1 (IntAct/BioGRID) [PMID 26186194, 26929214, 28514442, 33961781]; KATNIP (IntAct) [PMID 26714646]; LDLR (BioGRID) [PMID 33961781]; LMO4 (IntAct/BioGRID) [PMID 32296183]; LONRF1 (IntAct/BioGRID) [PMID 32296183]; MACF1 (IntAct) [PMID 26929214].
KATNBL1 interacts with MFAP1 (IntAct/BioGRID) [PMID 25416956, 30886144, 32296183]; MYO15B (BioGRID) [PMID 32296183]; NEK6 (IntAct/BioGRID) [PMID 32296183]; NTAQ1 (IntAct/BioGRID) [PMID 32296183]; NXF1 (IntAct/BioGRID) [PMID 32296183]; ONECUT1 (BIND) [PMID 14988562]; OSGIN1 (IntAct/BioGRID) [PMID 32296183]; PDPK1 (IntAct/BioGRID) [PMID 21900206]; PFKFB1 (IntAct/BioGRID) [PMID 32296183]; PIBF1 (BioGRID) [PMID 32296183]; POLR3C (IntAct/BioGRID) [PMID 32296183]; PRKAB2 (IntAct/BioGRID) [PMID 32296183]; PSMB1 (IntAct/BioGRID) [PMID 32296183]; RAD51D (IntAct/BioGRID) [PMID 32296183]; SCNM1 (IntAct/BioGRID) [PMID 32296183]; SDCBP (IntAct/BioGRID) [PMID 32296183]; SMARCD1 (IntAct/BioGRID) [PMID 32296183]; SNAPC3 (IntAct/BioGRID) [PMID 32296183]; TCEANC (IntAct/BioGRID) [PMID 32296183]; TRIM41 (IntAct/BioGRID) [PMID 32296183]; TUBA1A (IntAct) [PMID 26929214]; TUBA1C (IntAct) [PMID 26929214]; TUBA3C (IntAct) [PMID 26929214]; TUBA3D (IntAct) [PMID 26929214]; TUBA4A (IntAct) [PMID 26929214].
KATNBL1 interacts with TUBB (IntAct) [PMID 26929214]; TUBB2A (IntAct) [PMID 26929214]; TUBB4A (IntAct) [PMID 26929214]; TUBB4B (IntAct) [PMID 26929214]; TUBB6 (IntAct) [PMID 26929214]; TUBB8 (IntAct) [PMID 26929214]; TUT1 (IntAct/BioGRID) [PMID 32296183]; WDR62 (IntAct) [PMID 26929214]; ZC2HC1C (IntAct/BioGRID) [PMID 32296183]; ZNF329 (IntAct/BioGRID) [PMID 32296183]; ZNF417 (IntAct/BioGRID) [PMID 32296183]; ZNF572 (IntAct/BioGRID) [PMID 32296183]; ZNF587 (IntAct/BioGRID) [PMID 32296183]; ZRANB1 (BioGRID) [PMID 35944360].
KATNBL1 is in a complex with KATNA1 (IntAct/CORUM) [PMID 14681455, 26714646, 28436967, 28783150, 29752405]; KATNAL1 (IntAct/CORUM) [PMID 14681455, 26714646, 28436967, 28783150, 29752405]; KATNAL2 (IntAct) [PMID 14681455, 28436967, 28783150, 29752405]; KATNB1 (CORUM) [PMID 26714646].